Set: cellular response to muramyl dipeptide
Species: Homo sapiens
Database: Harmonizome dataset GO Biological Process Annotations 2025
Description: Any process that results in a change in state or activity of a cell (in terms of movement, secretion, enzyme production, gene expression, etc.) as a result of a muramyl dipeptide stimulus. Muramyl dipeptide is derived from peptidoglycan. (Gene Ontology, GO_0071225)
Link: http://amigo.geneontology.org/amigo/term/GO:0071225
Set type: biological process
Association: gene-biological process associations from curated gene annotations
Measurement: association by literature curation

Genes (10):
VIM, PTPN22, CHMP5, NOD2, LDOC1, TRIM41, ARHGEF2, NOD1, RIPK2, IRF5
